Csf1 (colony stimulating factor 1 (macrophage))
Mus musculus, TFLink, small-scale evidence

Targets (1):
- Cd36 (CD36 molecule): inferred by curator [TRRUST]; PMID 29087512, 10787429
